Organism: Homo sapiens
Source: miEAA, NPInter precursor

microRNAs (2):
hsa-mir-191, hsa-mir-6766

microRNA set: RP5-991G20.1
